Organism: Danio rerio
Source: Alliance of Genome Resources disease annotations
Evidence codes: IEA electronic annotation

Associated genes (1):
- plg (plasminogen): implicated via orthology, IEA based on PLG (Hsa)

Disease: plasminogen deficiency type I
A syndrome characterized by decreased serum plasminogen activity, decreased plasminogen antigen levels, and chronic mucosal pseudomembranous lesions typically manifesting as ligneous conjunctivitis that has material basis in homozygous or compound heterozygous mutation in PLG on chromosome 6q26.
Identifier: DOID:0111592
Synonyms: plasminogen deficiency, type 1
Parent terms: is a autosomal recessive disease; is a syndrome; is a conjunctivitis; is a Genetic Skin Diseases
